Organism: Homo sapiens
Source: Enrichr library PFOCR Pathways 2023
Set type: genes read from a pathway figure of a published paper
Resource: https://pfocr.wikipathways.org/

Genes (10):
PC LPA ACAA1 DGAT1 GPAT2 PCX ACAA1A ACOX1 PLP2 CPS1

Set: PMC7396583 F8
Study: PMC7396583
